Cell type: Monocytes, Blood
Species: Lizard
Database: singleCellBase
Papers: Single Cell Sequencing Analysis of Lizard Phagocytic Cell Populations and Their Role in Tail Regeneration
Tissue: Blood

Markers, PMID 32337387 (8):
CD34, CTSS, LY86, CST3, CTSK, CD170, FLT3, LGALS1
